Organism: Homo sapiens
Source: Harmonizome dataset HMDB Metabolites of Enzymes
Set type: metabolite
Association: protein-metabolite associations by manual literature curation
Measurement: association by literature curation

Genes (34):
- APOA1 (apolipoprotein A1)
- APOA4 (apolipoprotein A4)
- APOA5 (apolipoprotein A5)
- APOB (apolipoprotein B)
- APOC3 (apolipoprotein C3)
- APOE (apolipoprotein E)
- CD36 (CD36 molecule (CD36 blood group))
- CEL (carboxyl ester lipase)
- CES1 (carboxylesterase 1)
- CETP (cholesteryl ester transfer protein)
- CPT1A (carnitine palmitoyltransferase 1A)
- CPT1B (carnitine palmitoyltransferase 1B)
- CPT2 (carnitine palmitoyltransferase 2)
- DGAT1 (diacylglycerol O-acyltransferase 1)
- DGAT2 (diacylglycerol O-acyltransferase 2)
- LIPA (lipase A, lysosomal acid type)
- LIPC (lipase C, hepatic type)
- LIPE (lipase E, hormone sensitive type)
- LIPF (lipase F, gastric type)
- LIPG (lipase G, endothelial type)
- LPL (lipoprotein lipase)
- MGLL (monoglyceride lipase)
- MOGAT1 (monoacylglycerol O-acyltransferase 1)
- MOGAT2 (monoacylglycerol O-acyltransferase 2)
- MOGAT3 (monoacylglycerol O-acyltransferase 3)
- MTTP (microsomal triglyceride transfer protein)
- P4HB (prolyl 4-hydroxylase subunit beta)
- PLB1 (phospholipase B1)
- PNLIP (pancreatic lipase)
- PNLIPRP1 (pancreatic lipase related protein 1)
- PNLIPRP2 (pancreatic lipase related protein 2 (gene/pseudogene))
- PNPLA3 (patatin like domain 3, 1-acylglycerol-3-phosphate O-acyltransferase)
- PNPLA4 (patatin like domain 4, phospholipase and triacylglycerol lipase)
- SLC27A1 (solute carrier family 27 member 1)

Set: TG(20:3(5Z,8Z,11Z)/22:5(4Z,7Z,10Z,13Z,16Z)/18:4(6Z,9Z,12Z,15Z))
Link: http://www.hmdb.ca/metabolites/HMDB51277
